Organism: Dictyostelium discoideum
Source: Gene Ontology annotations
Aspect: biological process
Evidence codes: IBA biological aspect of ancestor

Genes annotated directly (2):
- DDB_G0285813 (hypothetical protein): involved in, IBA
- DDB_G0287543 (BCAP29/BCAP31 family protein): involved in, IBA

Further genes annotated to more specific terms (5):
- DDB_G0277075 (hypothetical protein)
- DDB_G0293362 (hssA/2C/7E family protein)
- DDB_G0286565 (hypothetical protein)
- cdc20 (WD40 repeat-containing protein)
- cdh1 (WD40 repeat-containing protein)

GO term: positive regulation of ubiquitin-dependent protein catabolic process
Any process that activates or increases the frequency, rate or extent of ubiquitin-dependent protein catabolic process.
Identifier: GO:2000060
Parent terms: is a positive regulation of protein catabolic process; is a regulation of ubiquitin-dependent protein catabolic process
Regulates: positively regulates ubiquitin-dependent protein catabolic process
Child terms with annotated genes: positive regulation of proteasomal ubiquitin-dependent protein catabolic process (5)
